Therapeutic Target Database, patented-recorded target

Drugs by highest clinical status
Approved: Oxidized glutathione (inhibitor)
Patented: Golden phosphorous acetyletic compound 2 (inhibitor); Terpyridineplatinum(II) complexe 3 (inhibitor); Terpyridineplatinum(II) complexe 4 (inhibitor); Golden phosphorous acetyletic compound 1 (inhibitor); Acyl oxymethyl acrylamide ester derivative 1 (inhibitor)
Investigative: Trans-(R(S))-2-Hydroxy-1-phenylethyl nitrate (inhibitor); N-6547 (inhibitor); 3,6-Dihydroxy-Xanthene-9-Propionic Acid (inhibitor); N-9xxx (modulator); Meta-Nitro-Tyrosine (inhibitor); Trans-(1S(R),2S(R))-2-Hydroxycyclooctyl nitrate (inhibitor); N-6060 (inhibitor); Glutathionylspermidine Disulfide (inhibitor); 4-nitrobenzo[c][1,2,5]thiadiazole (inhibitor); 3-(Prop-2-Ene-1-Sulfinyl)-Propene-1-Thiol (inhibitor); 2,4,6 trinitrobenzene sulfonate 1,3-bis (2-chlorethyl)-1-nitrosourea (inhibitor); 1-(2'-chlorophenyl)penta-1,4-dien-3-one (inhibitor); 3-Sulfinoalanine (inhibitor); Flavin-Adenine Dinucleotide (inhibitor); Nicotinamide-Adenine-Dinucleotide (inhibitor)

Function: Maintains high levels of reduced glutathione in the cytosol.
EC number: EC 1.8.1.7
Class: Sulfur donor oxidoreductase
Synonyms: Glutathione reductase, mitochondrial; GRase; GRD1; GLUR
Gene: GSR
Target: Glutathione reductase (GR)
